Organism: Drosophila melanogaster
Source: Gene Ontology annotations
Aspect: molecular function
Evidence codes: IMP mutant phenotype

Genes annotated directly (1):
- OtopLa (Otopetrin-like a): enables, IMP PMID:34911758

GO term: sour taste receptor activity
Combining with soluble sour compounds to initiate a change in cell activity. These receptors are responsible for the sense of sour taste.
Identifier: GO:0033040
Parent terms: is a taste receptor activity
